# G24084IV

Organism: Homo sapiens
Source: Enrichr library GlyGen Glycosylated Proteins 2022
Set type: proteins carrying a glycan
Resource: https://www.glygen.org/

Genes (9):
GALNT3, TF, DCN, HRG, F2, PIGR, LAMP1, GLG1, EPCAM
